GO term: leucine-tRNA ligase activity
Species: Rattus norvegicus
Database: Gene Ontology annotations
Description: Catalysis of the reaction: leucine + ATP + tRNA(Leu) = AMP + diphosphate + 2 H+ + Leu-tRNA(Leu).
Identifier: GO:0004823
Synonyms: leucyl-tRNA synthetase activity
Parent terms: is a aminoacyl-tRNA ligase activity
Aspect: molecular function
Evidence codes: IBA biological aspect of ancestor; IEA electronic annotation; ISO sequence orthology

Genes annotated directly (2):
- Lars1 (leucyl-tRNA synthetase 1): enables, IEA; ISO
- Lars2 (leucyl-tRNA synthetase 2, mitochondrial): enables, IEA; IBA; ISO
